Organism: Homo sapiens
Source: ChEA3 tissue library, brain
Content: genes co-expressed with the factor in samples of this tissue

Co-expressed genes (300):
MARCKS, ZNF292, CSNK1A1, STMN1, MORF4L1, UBA6, CHD9, PPP1CB, TECRL, CALM2, ZNF286A, WTAP, HMGCS1, PPIP5K2, LDHAL6CP, IGDCC4, PHIP, NREP, ZBTB10, GNAI3, ZNF638, AEBP2, THUMPD1, NHSL1, C6orf62,
BNIP3L, SRSF6, HS6ST2, ALPK1, BAZ2B, SRSF3, RIMKLB, RP11-453N18.1, PCMTD2, PAPOLA, SEPTIN7, DDX5, PUS7L, MED23, PGM3, REV3L, PRKD3, TMEM41B, HNRNPA0, NEDD1, FNBP1L, ERO1A, RND3, FOXG1, TASOR,
HAT1, FZD3, POGLUT1, SYNE2, PPP1R12A, TMEM33, ORC4, BCLAF1, KANSL1L, LCLAT1, FABP5P15, SNRPGP10, CTD-2554C21.2, RFX3, PGAP1, SERPINE4P, HTN3, CCDC90B, HTN1, CFAP69, ASB4, TEX35, CEP162, ASTN2, BZW1,
EIF4E, CD46, REXO1L1P, STRN3, NFIA, ETNK1, ESCO1, NUP107, POTEC, DPYSL2, KIF20B, TMEM182, ADAM10, EFHC1, RDH16, SET, SKIL, ZFP14, ACSM2B, SREK1, MMS22L, ZMYM1, MCTP2, ABCA1, WSB1,
SLC35F1, ZNF518B, PTEN, MTPAP, TIA1, RBPJ, DMTF1, STON2, ITGB8, RP11-749H20.3, KDM5B, ACSM2A, JMJD1C, SOX9, ABCC9, HMGB1, SLFN12L, MTERF1, RP11-82K18.2, SRSF10, ARHGAP15, MRPL42, SMCHD1, CCDC14, TCF23,
ZNF518A, TRAPPC3L, LBR, PPP6R3, PCDHA4, SLCO5A1, COPB1, DDX3X, CKAP5, KCNE4, TMTC3, HLTF, CAPZA1, TCF4, CYSLTR1, HTRA4, NXNL2, CASD1, IGFL4, AKR1B15, ZNF644, SRGAP2B, UBR2, SF3B1, ARF6,
ATOSA, IFT81, UGT2A1, FAM111A, ADNP, ZBTB1, TAF2, SUGT1, ZNF117, RO60, THOC2, EPPIN, TSPAN6, PSMA2, RP11-526A4.1, OR4A14P, RAP2C, HAUS6, TOB1, TIGD1, ANKRD10, H3-3B, F2RL3, CCDC82, AKAP13,
VNN3P, ATRX, MAP3K13, PBRM1, GADL1, TET2, TRMT13, FAM171B, ORC3, CASP2, PARP15, TOP2A, ARID2, TPRXL, PFDN4, ZMYM5, DELEC1, DCAF13, HBP1, RPL7, SP3, PATE4, ZNF471, RP4-635E18.9, RBM15,
CASP8AP2, MCOLN3, TOP2B, SPATA6L, SOX4, KIR3DX1, ZMYM2, MARCHF6, NUP50, SOX6, TCF12, SFT2D2, MPPED2, EIF4G2, RSRC2, DUSP6, CREB1, XPO1, C9orf72, TPH2, CHD1, DCLRE1C, CNOT9, ALG10B, NFIB,
PDS5B, POLR2B, DCUN1D1, ATP5F1AP10, SCYL2, NUSAP1, PTBP2, GPC6, CLK1, CXADR, MAP1B, FMO5, ASCC1, ZNF532, SMC3, RSPRY1, GPBP1, ZNF621, CAPZA2, SMARCAD1, FNDC3B, RP11-52B19.1, CCDC169, PAFAH1B2, SALL1,
ZNF12, PUM2, FSIP2, TRIB2, TLK1, C18orf54, ETV4, CACUL1, EYS, ATP11C, EDEM3, UBE2G1, FCRL5, BRD8, FAM117B, RP11-572P18.1, ZFX, ARID4A, ZFAND6, DERL2, LINC02898, SYCP1, TBL1XR1, SDCBP, RP11-460G11.2,
MYNN, AK6, RAB2B, ZNF460, CMTR2, SLC22A16, ZNF451, CAMK2D, LDHB, TNFRSF9, EML4, ZNF480, ZNF207, AC011043.1, PAXBP1, CREB5, RESF1, PGGT1B, ZFHX4, S100PBP, CPN2, DNAJC19P8, MTF2, BAG4, RP11-153M7.3

Transcription factor: ZBED5 (zinc finger BED-type containing 5)
